Organism: Homo sapiens
Source: Gene Ontology annotations
Aspect: molecular function
Evidence codes: EXP inferred from experiment; IBA biological aspect of ancestor; IEA electronic annotation; IMP mutant phenotype; TAS traceable author statement

Genes annotated directly (2):
- DEGS1 (delta 4-desaturase, sphingolipid 1): enables, EXP PMID:11937514; IMP PMID:30620337; IMP PMID:30620338; IMP (has input N-docosanoylsphinganine; has output N-docosanoylsphingosine) PMID:30620338; 5 more
- DEGS2 (delta 4-desaturase, sphingolipid 2): enables, EXP PMID:15063729; IEA; IBA

GO term: sphingolipid delta-4 desaturase activity
Catalysis of the reaction: an N-acylsphinganine + 2 Fe(II)-[cytochrome b5] + O2 + 2 H+ = an N-acylsphing-4-enine + 2 Fe(III)-[cytochrome b5] + 2 H2O.
Identifier: GO:0042284
Synonyms: delta-4 sphingolipid desaturase activity
Parent terms: is a oxidoreductase activity, acting on paired donors, with oxidation of a pair of donors resulting in the reduction of molecular oxygen to two molecules of water
